# LINC01219

Organism: Homo sapiens
Source: Enrichr library lncHUB lncRNA Co-Expression
Set type: genes whose expression correlates most with the named gene across public RNA-seq samples
Resource: https://amp.pharm.mssm.edu/lnchub/

Genes (100):
C8orf82, HOXD3, HOXD4, PUF60, TECR, SOX12, TIGD5, CHTF18, ZC3H3, IRF2BP1, PCED1A, SNAPC4, LRRC24, NAA80, DXO, OTUB1, ZNF580, KAT2A, WDR97, CTXN1, ZNF628, SCNN1D, MRI1, ZNF579, ANKRD65,
FBRSL1, MRPL4, C1orf159, HSF1, RNF208, NRBP2, BANF1, RASSF7, SAMD1, RFX1, ATG4B, CLASRP, TMCO6, CPSF1, ZNF837, ZNF503, DYRK1B, SCRIB, NELFA, KCNK15, PRR7, INO80B, RTKN, MEN1, UCKL1,
DOK7, PPP1R16A, LTC4S, IGF2, ZFTRAF1, MUC16, KIFC2, ABHD16B, NR2F6, C20orf203, WNT10A, MEIS1, SSBP4, YJU2B, ZNF467, ESPN, SLC29A2, MISP3, DCAF15, LRRC14, ARHGAP39, ALG1L2, EHMT2, DRD4, RBM38,
ZNF414, LAMA5, DUSP28, KMT5C, LZTS3, CATSPERH, ZFPL1, DOK5, FOXO6, MTA1, FCHO1, ALKBH6, FAM171A2, WASHC1, ISYNA1, TRMT1, ANKRD16, PLXNB1, ZBTB12, WT1, CTU1, GLI4, MAPK15, TMEM278, SAMD10
